GO term: deoxyinosine catabolic process
Species: Bos taurus
Database: Gene Ontology annotations
Description: The chemical reactions and pathways resulting in the breakdown of deoxyinosine, hypoxanthine deoxyriboside.
Identifier: GO:0006149
Synonyms: deoxyinosine breakdown; deoxyinosine catabolism; deoxyinosine degradation
Parent terms: is a deoxyinosine metabolic process; is a 2'-deoxyribonucleoside catabolic process; is a purine deoxyribonucleoside catabolic process
Aspect: biological process
Evidence codes: IBA biological aspect of ancestor; IEA electronic annotation

Genes annotated directly (3):
- LOC790312 (purine nucleoside phosphorylase): involved in, IBA
- PNP (purine nucleoside phosphorylase): involved in, IBA
- URAD (ureidoimidazoline (2-oxo-4-hydroxy-4-carboxy-5-) decarboxylase): involved in, IEA
